Disease: choline deficiency disease
Species: Drosophila melanogaster
Database: Alliance of Genome Resources disease annotations
Description: A nutritional deficiency disease that is characterized by deficiency of choline, which has been associated with development of fatty liver, and possibly has material basis in inadequate intake and exacerbated by a genetic predisposition.
Identifier: DOID:8456
Synonyms: choline deficiencies; choline deficiency
Parent terms: is a Vitamin B Deficiency
Evidence codes: IEA electronic annotation

Associated genes (1):
- MBD-like (Methyl-CpG binding domain protein-like): implicated via orthology, IEA based on Mbd2 (Rno)
